Plasma Membrane Invagination (GO:0099024)
Homo sapiens, Enrichr library GO Biological Process 2026

Set type: genes annotated to a Gene Ontology biological process
Resource: http://www.geneontology.org/

Genes (28):
AIF1, ALKBH4, ARHGAP12, ARHGAP25, AURKB, BIN2, CD36, CDC42, CLCN2, DOCK1, ELMO1, FCGR1A, GSN, GULP1, HAVCR1, ITGAM, ITGB2, MARCO, MSR1, MYH9, RHOA, SH3BP1, SNX18, SNX33, SNX9,
SPIRE1, SPIRE2, VAMP7
